Organism: Homo sapiens
Source: miEAA, Cellular miRNAome Highly expressed mature

microRNAs (12):
hsa-miR-155-5p hsa-let-7f-5p hsa-let-7i-5p hsa-miR-16-5p hsa-miR-150-5p hsa-miR-26a-5p hsa-miR-142-5p hsa-miR-26b-5p hsa-let-7g-5p hsa-miR-21-5p hsa-let-7a-5p hsa-let-7b-5p

microRNA set: Highly expressed in CD27 IgA cell
